# combined oxidative phosphorylation deficiency 54

Organism: Homo sapiens
Source: Alliance of Genome Resources disease annotations
Evidence codes: IAGP association of genotype and phenotype; IEA electronic annotation

A combined oxidative phosphorylation deficiency that has material basis in homozygous or compound heterozygous mutation in the PRORP gene on chromosome 14q13.

Associated genes (1):
- PRORP (protein only RNase P catalytic subunit): implicated via orthology, IEA based on mldr (Dme) | implicated, IAGP

Identifier: DOID:0070427
Synonyms: COXPD54; PRORP-RELATED CONDITION
Parent terms: is a autosomal recessive disease; is a combined oxidative phosphorylation deficiency
